# SREBF2 (sterol regulatory element binding transcription factor 2)

Organism: Homo sapiens
Source: TransmiR v3, ChIP-seq

Level 1: binding at a predicted promoter (337):
hsa-mir-181a-2, hsa-mir-3150a, hsa-mir-5688, hsa-mir-649, hsa-mir-185, hsa-mir-8065, hsa-mir-22, hsa-mir-601, hsa-let-7a-2, hsa-mir-4660, hsa-mir-1914, hsa-mir-4300, hsa-mir-12136, hsa-mir-1231, hsa-mir-4749, hsa-mir-181b-2, hsa-mir-9902-1, hsa-mir-1205, hsa-mir-12118, hsa-mir-545, hsa-mir-7973-2, hsa-mir-4322, hsa-mir-200c, hsa-mir-5087, hsa-mir-1538,
hsa-mir-4520-2, hsa-mir-623, hsa-mir-8057, hsa-mir-6080, hsa-mir-12122, hsa-mir-135b, hsa-mir-5004, hsa-mir-5692c-2, hsa-mir-3928, hsa-mir-4763, hsa-let-7e, hsa-mir-6529, hsa-mir-5696, hsa-mir-100, hsa-mir-3180-2, hsa-mir-548ak, hsa-mir-6779, hsa-mir-4667, hsa-mir-4442, hsa-mir-195, hsa-mir-12120, hsa-mir-6788, hsa-mir-497, hsa-mir-330, hsa-mir-6084,
hsa-mir-1302-10, hsa-mir-3180-4, hsa-mir-6731, hsa-mir-4489, hsa-mir-10396b, hsa-mir-3180-3, hsa-mir-3945, hsa-mir-6513, hsa-mir-29b-2, hsa-mir-1843, hsa-mir-4669, hsa-mir-5093, hsa-mir-4736, hsa-mir-639, hsa-mir-3675, hsa-mir-1285-2, hsa-mir-548h-2, hsa-mir-548ae-1, hsa-mir-7845, hsa-mir-4645, hsa-mir-4499, hsa-mir-4793, hsa-mir-564, hsa-mir-125a, hsa-mir-10400,
hsa-mir-582, hsa-mir-10397, hsa-mir-4435-1, hsa-mir-4710, hsa-mir-3960, hsa-mir-6777, hsa-mir-3661, hsa-mir-153-1, hsa-mir-3921, hsa-mir-3180-1, hsa-mir-632, hsa-mir-3913-2, hsa-mir-132, hsa-mir-4500, hsa-mir-3159, hsa-mir-2681, hsa-mir-6769a, hsa-mir-339, hsa-mir-7-3, hsa-mir-4705, hsa-mir-7848, hsa-mir-3665, hsa-mir-7112, hsa-mir-5002, hsa-mir-4746,
hsa-mir-4747, hsa-mir-6849, hsa-mir-301b, hsa-mir-1184-1, hsa-mir-146b, hsa-mir-4658, hsa-mir-629, hsa-mir-6083, hsa-mir-592, hsa-mir-155, hsa-mir-642b, hsa-mir-4762, hsa-mir-5190, hsa-mir-12127, hsa-mir-5188, hsa-mir-10525, hsa-mir-663a, hsa-mir-10394, hsa-mir-4277, hsa-mir-3155b, hsa-mir-3973, hsa-mir-5194, hsa-mir-4684, hsa-mir-6716, hsa-mir-4804,
hsa-mir-12124, hsa-mir-10523, hsa-mir-3190, hsa-mir-4716, hsa-mir-34a, hsa-mir-9500, hsa-mir-8078, hsa-mir-6811, hsa-mir-4638, hsa-mir-6883, hsa-mir-1302-3, hsa-mir-296, hsa-mir-3188, hsa-mir-619, hsa-mir-5191, hsa-mir-4674, hsa-mir-10395, hsa-mir-298, hsa-mir-212, hsa-mir-130b, hsa-mir-4717, hsa-mir-374b, hsa-mir-1976, hsa-mir-921, hsa-mir-23b,
hsa-mir-4256, hsa-mir-3610, hsa-mir-6127, hsa-mir-4514, hsa-mir-9986, hsa-mir-3619, hsa-mir-5690, hsa-let-7b, hsa-mir-1183, hsa-mir-4311, hsa-mir-3649, hsa-mir-24-2, hsa-mir-6753, hsa-mir-129-2, hsa-mir-3611, hsa-mir-3648-2, hsa-mir-142, hsa-mir-9903, hsa-mir-9902-2, hsa-mir-197, hsa-let-7a-3, hsa-mir-3182, hsa-mir-8058, hsa-mir-4794, hsa-mir-6719,
hsa-mir-8071-1, hsa-mir-4420, hsa-mir-124-2, hsa-mir-10396a, hsa-mir-3191, hsa-mir-1284, hsa-mir-342, hsa-mir-129-1, hsa-mir-33b, hsa-mir-6511a-2, hsa-mir-1972-1, hsa-mir-10526, hsa-mir-1909, hsa-mir-1200, hsa-mir-4260, hsa-mir-4706, hsa-mir-5682, hsa-mir-8077, hsa-mir-3650, hsa-mir-6081, hsa-mir-6077, hsa-mir-6784, hsa-mir-6721, hsa-mir-4425, hsa-mir-141,
hsa-mir-26a-1, hsa-mir-27a, hsa-mir-6770-2, hsa-mir-10522, hsa-mir-3145, hsa-mir-12116, hsa-mir-3913-1, hsa-mir-1260b, hsa-mir-6089-1, hsa-mir-320b-1, hsa-mir-1207, hsa-mir-762, hsa-mir-1249, hsa-mir-2861, hsa-mir-374a, hsa-mir-4726, hsa-mir-24-1, hsa-mir-1972-2, hsa-mir-939, hsa-mir-625, hsa-mir-1296, hsa-mir-365a, hsa-mir-320b-2, hsa-mir-3919, hsa-mir-548ax,
hsa-mir-3671, hsa-mir-11401, hsa-mir-4521, hsa-mir-4304, hsa-mir-9983, hsa-mir-5693, hsa-mir-12119, hsa-mir-1179, hsa-mir-944, hsa-mir-6842, hsa-mir-670, hsa-mir-3648-1, hsa-mir-4688, hsa-mir-193b, hsa-mir-4292, hsa-mir-568, hsa-mir-12114, hsa-mir-6730, hsa-mir-4659b, hsa-mir-5186, hsa-mir-10392, hsa-mir-563, hsa-mir-647, hsa-mir-6724-1, hsa-mir-3679,
hsa-mir-1225, hsa-mir-606, hsa-mir-548c, hsa-mir-4734, hsa-mir-5584, hsa-mir-3117, hsa-mir-23a, hsa-mir-7150, hsa-mir-11399, hsa-mir-4479, hsa-mir-181d, hsa-mir-3183, hsa-mir-9851, hsa-mir-6787, hsa-mir-12133, hsa-mir-99b, hsa-mir-6738, hsa-mir-7847, hsa-mir-6131, hsa-mir-107, hsa-mir-5707, hsa-mir-3150b, hsa-mir-3614, hsa-mir-4279, hsa-mir-4757,
hsa-mir-8075, hsa-mir-4526, hsa-mir-3925, hsa-mir-125b-1, hsa-mir-3116-1, hsa-mir-8074, hsa-mir-6724-4, hsa-mir-4446, hsa-mir-3180-5, hsa-mir-101-1, hsa-mir-4754, hsa-mir-6773, hsa-mir-6769b, hsa-mir-661, hsa-mir-9898, hsa-mir-4530, hsa-mir-6724-2, hsa-mir-320e, hsa-mir-1206, hsa-mir-1226, hsa-mir-4751, hsa-mir-421, hsa-mir-548w, hsa-mir-6874, hsa-mir-4677,
hsa-mir-3134, hsa-mir-548ac, hsa-mir-6516, hsa-mir-612, hsa-mir-6724-3, hsa-mir-4665, hsa-mir-4784, hsa-mir-548o, hsa-mir-6068, hsa-mir-548z, hsa-mir-4685, hsa-mir-6090, hsa-mir-7-2, hsa-mir-4497, hsa-mir-29c, hsa-mir-6880, hsa-mir-10401, hsa-mir-4797, hsa-mir-181c, hsa-mir-4457, hsa-mir-4655, hsa-mir-12129, hsa-mir-1234, hsa-mir-12132, hsa-mir-4672,
hsa-mir-4737, hsa-mir-5680, hsa-mir-6837, hsa-mir-378d-1, hsa-mir-3174, hsa-mir-7846, hsa-mir-27b, hsa-mir-4477b, hsa-mir-3202-2, hsa-mir-4466, hsa-mir-4439, hsa-mir-219a-1

Level 2: binding at a promoter supported by high-throughput data (500):
hsa-mir-2467, hsa-mir-4730, hsa-mir-3656, hsa-mir-3926-1, hsa-mir-641, hsa-mir-6732, hsa-mir-1304, hsa-mir-664b, hsa-mir-1178, hsa-mir-8086, hsa-mir-6791, hsa-mir-548ar, hsa-mir-4721, hsa-mir-5787, hsa-mir-6124, hsa-mir-3151, hsa-mir-711, hsa-mir-6742, hsa-mir-1302-4, hsa-mir-4323, hsa-mir-4649, hsa-mir-499a, hsa-mir-6504, hsa-mir-301a, hsa-mir-1910,
hsa-mir-3944, hsa-mir-6741, hsa-mir-6831, hsa-mir-5187, hsa-mir-7641-2, hsa-mir-7113, hsa-mir-551b, hsa-mir-6511b-2, hsa-mir-6501, hsa-mir-4651, hsa-mir-6806, hsa-mir-637, hsa-mir-4753, hsa-mir-5088, hsa-mir-6751, hsa-mir-505, hsa-mir-3178, hsa-mir-3658, hsa-mir-28, hsa-mir-4796, hsa-mir-3651, hsa-mir-3138, hsa-mir-6075, hsa-mir-598, hsa-mir-613,
hsa-mir-96, hsa-mir-4423, hsa-mir-425, hsa-mir-16-2, hsa-let-7a-1, hsa-mir-3916, hsa-mir-7-1, hsa-mir-3615, hsa-mir-4639, hsa-mir-4506, hsa-mir-153-2, hsa-mir-658, hsa-mir-590, hsa-mir-4637, hsa-mir-8073, hsa-mir-6802, hsa-mir-7706, hsa-mir-378j, hsa-mir-3122, hsa-mir-345, hsa-mir-4474, hsa-mir-3691, hsa-mir-1292, hsa-mir-6734, hsa-mir-554,
hsa-mir-760, hsa-mir-3939, hsa-mir-3120, hsa-mir-1307, hsa-mir-548bb, hsa-mir-2278, hsa-mir-4636, hsa-mir-6889, hsa-mir-6763, hsa-mir-5582, hsa-mir-4504, hsa-let-7f-1, hsa-mir-29b-1, hsa-mir-532, hsa-mir-335, hsa-mir-7855, hsa-mir-3176, hsa-mir-30e, hsa-mir-6798, hsa-mir-454, hsa-mir-4761, hsa-mir-1908, hsa-mir-769, hsa-mir-378e, hsa-mir-2277,
hsa-mir-3199-2, hsa-mir-3198-1, hsa-mir-500a, hsa-mir-4459, hsa-mir-6828, hsa-mir-2116, hsa-mir-6508, hsa-mir-340, hsa-mir-3942, hsa-mir-3181, hsa-mir-1254-1, hsa-mir-6836, hsa-mir-6502, hsa-mir-4473, hsa-mir-3179-4, hsa-mir-1303, hsa-mir-4673, hsa-let-7f-2, hsa-mir-6882, hsa-mir-628, hsa-mir-6079, hsa-mir-19a, hsa-mir-4723, hsa-mir-8055, hsa-mir-147b,
hsa-mir-501, hsa-mir-6855, hsa-mir-6877, hsa-mir-3193, hsa-mir-6739, hsa-mir-128-1, hsa-mir-1825, hsa-mir-5192, hsa-mir-6790, hsa-mir-1180, hsa-mir-6717, hsa-mir-6857, hsa-mir-378d-2, hsa-mir-6848, hsa-mir-222, hsa-mir-26a-2, hsa-mir-6804, hsa-mir-1244-1, hsa-mir-103a-1, hsa-mir-8082, hsa-mir-4525, hsa-mir-1322, hsa-mir-4635, hsa-mir-3682, hsa-mir-3192,
hsa-mir-182, hsa-mir-181a-1, hsa-mir-571, hsa-mir-6894, hsa-mir-3605, hsa-mir-3163, hsa-mir-7854, hsa-mir-7976, hsa-let-7d, hsa-mir-4999, hsa-mir-6839, hsa-mir-6511b-1, hsa-mir-1537, hsa-mir-4671, hsa-mir-4449, hsa-mir-6822, hsa-mir-6833, hsa-mir-671, hsa-mir-17, hsa-mir-659, hsa-mir-1273d, hsa-mir-4729, hsa-mir-548as, hsa-mir-6864, hsa-mir-4773-1,
hsa-mir-4755, hsa-mir-4775, hsa-mir-31, hsa-mir-660, hsa-mir-4779, hsa-mir-591, hsa-mir-6856, hsa-mir-221, hsa-mir-4795, hsa-mir-4720, hsa-mir-6747, hsa-mir-597, hsa-mir-148b, hsa-mir-6770-3, hsa-mir-5189, hsa-mir-1236, hsa-mir-922, hsa-mir-3142, hsa-mir-6793, hsa-mir-6871, hsa-mir-933, hsa-mir-188, hsa-mir-148a, hsa-mir-181b-1, hsa-mir-5706,
hsa-mir-6803, hsa-mir-20a, hsa-mir-6780a, hsa-mir-15b, hsa-mir-6766, hsa-mir-5587, hsa-mir-7974, hsa-mir-3127, hsa-mir-765, hsa-mir-664a, hsa-mir-3165, hsa-mir-3690-1, hsa-mir-21, hsa-mir-6799, hsa-mir-567, hsa-mir-2110, hsa-mir-876, hsa-mir-3179-1, hsa-mir-4690, hsa-mir-3940, hsa-mir-30c-1, hsa-mir-636, hsa-mir-1270, hsa-mir-6825, hsa-mir-1913,
hsa-mir-3680-2, hsa-mir-3667, hsa-mir-6778, hsa-mir-4517, hsa-mir-583, hsa-mir-548an, hsa-mir-5586, hsa-mir-3662, hsa-mir-581, hsa-mir-548at, hsa-mir-1248, hsa-mir-4470, hsa-mir-1273a, hsa-mir-6886, hsa-mir-6762, hsa-mir-6821, hsa-mir-3655, hsa-mir-6819, hsa-mir-643, hsa-mir-4800, hsa-mir-595, hsa-mir-140, hsa-mir-6743, hsa-mir-3609, hsa-mir-362,
hsa-mir-6838, hsa-mir-6764, hsa-mir-3912, hsa-mir-18a, hsa-mir-25, hsa-mir-30c-2, hsa-mir-101-2, hsa-mir-2355, hsa-mir-6125, hsa-mir-6511a-1, hsa-mir-6865, hsa-mir-92a-1, hsa-mir-4707, hsa-mir-6729, hsa-mir-1273h, hsa-mir-6866, hsa-mir-6826, hsa-mir-5585, hsa-mir-4434, hsa-mir-7110, hsa-mir-149, hsa-mir-4263, hsa-mir-550a-3, hsa-mir-6847, hsa-mir-6840,
hsa-mir-6515, hsa-mir-6771, hsa-mir-6881, hsa-mir-5695, hsa-mir-4782, hsa-mir-4786, hsa-mir-7856, hsa-mir-4258, hsa-mir-6752, hsa-mir-6735, hsa-mir-6748, hsa-mir-611, hsa-mir-198, hsa-mir-484, hsa-mir-6770-1, hsa-mir-4781, hsa-mir-6846, hsa-mir-638, hsa-mir-548e, hsa-mir-191, hsa-mir-569, hsa-mir-877, hsa-mir-6845, hsa-mir-3157, hsa-mir-3198-2,
hsa-mir-183, hsa-mir-6878, hsa-mir-7106, hsa-mir-4452, hsa-mir-6829, hsa-mir-6783, hsa-mir-6133, hsa-mir-6796, hsa-mir-3909, hsa-mir-5047, hsa-mir-3153, hsa-mir-4766, hsa-mir-4522, hsa-mir-452, hsa-mir-6818, hsa-mir-4448, hsa-mir-3177, hsa-mir-6895, hsa-mir-6789, hsa-mir-6733, hsa-mir-3128, hsa-mir-8072, hsa-mir-6781, hsa-mir-106b, hsa-mir-1306,
hsa-mir-550a-1, hsa-mir-555, hsa-mir-630, hsa-mir-30a, hsa-mir-8064, hsa-mir-3140, hsa-mir-6832, hsa-mir-548aw, hsa-mir-4440, hsa-mir-1289-1, hsa-mir-548l, hsa-mir-1278, hsa-mir-4301, hsa-mir-558, hsa-mir-4724, hsa-mir-4308, hsa-mir-3978, hsa-mir-4317, hsa-mir-6775, hsa-mir-378g, hsa-mir-4738, hsa-mir-6749, hsa-mir-151a, hsa-mir-6780b, hsa-mir-4461,
hsa-mir-635, hsa-mir-6854, hsa-mir-6797, hsa-mir-3657, hsa-mir-320a, hsa-mir-6807, hsa-mir-550b-2, hsa-mir-4511, hsa-mir-4441, hsa-mir-3133, hsa-mir-640, hsa-mir-5091, hsa-mir-3202-1, hsa-mir-4695, hsa-mir-3935, hsa-mir-4666a, hsa-mir-648, hsa-mir-1291, hsa-mir-593, hsa-mir-6737, hsa-let-7g, hsa-mir-3173, hsa-mir-761, hsa-mir-6888, hsa-mir-1290,
hsa-mir-4680, hsa-mir-7159, hsa-mir-3136, hsa-mir-4306, hsa-mir-626, hsa-mir-3917, hsa-mir-2276, hsa-mir-548o-2, hsa-mir-652, hsa-mir-8061, hsa-mir-502, hsa-mir-887, hsa-mir-3680-1, hsa-mir-744, hsa-mir-19b-1, hsa-mir-574, hsa-mir-4453, hsa-mir-4646, hsa-mir-642a, hsa-mir-4644, hsa-mir-766, hsa-mir-6759, hsa-mir-4659a, hsa-mir-33a, hsa-mir-607,
hsa-mir-4748, hsa-mir-6859-3, hsa-mir-4750, hsa-mir-6509, hsa-mir-30b, hsa-mir-6835, hsa-mir-4745, hsa-mir-5010, hsa-mir-3160-1, hsa-mir-873, hsa-mir-4691, hsa-mir-4496, hsa-mir-6514, hsa-mir-548k, hsa-mir-1227, hsa-mir-6823, hsa-mir-4727, hsa-mir-942, hsa-mir-616, hsa-mir-210, hsa-mir-4257, hsa-mir-5089, hsa-mir-500b, hsa-mir-548j, hsa-mir-3132,
hsa-mir-548d-1, hsa-mir-29a, hsa-mir-4482, hsa-mir-6767, hsa-mir-6726, hsa-mir-3162, hsa-mir-548a-3, hsa-mir-3164, hsa-mir-6758, hsa-mir-3943, hsa-mir-6776, hsa-mir-1276, hsa-mir-579, hsa-mir-4642, hsa-mir-6852, hsa-mir-3654, hsa-mir-93, hsa-mir-1343, hsa-mir-3652, hsa-mir-224, hsa-mir-5687, hsa-mir-6851, hsa-mir-3064, hsa-mir-1204, hsa-mir-6853,
hsa-mir-491, hsa-mir-1243, hsa-mir-5581, hsa-mir-4657, hsa-mir-6774, hsa-mir-6885, hsa-mir-5697, hsa-mir-6824, hsa-mir-4444-1, hsa-mir-550a-2, hsa-mir-1182, hsa-mir-3171, hsa-mir-7109, hsa-mir-2909, hsa-mir-1255b-2, hsa-mir-4458, hsa-mir-6810, hsa-mir-548s, hsa-mir-4518, hsa-mir-146a, hsa-mir-614, hsa-mir-4722, hsa-mir-30d, hsa-mir-98, hsa-mir-3618,
hsa-mir-7843, hsa-mir-6801, hsa-mir-586, hsa-mir-580, hsa-mir-4633, hsa-mir-624, hsa-mir-7850, hsa-mir-4709, hsa-mir-6755, hsa-mir-6816, hsa-mir-4687, hsa-mir-7705, hsa-mir-6506, hsa-mir-92b, hsa-mir-4632, hsa-mir-4485, hsa-mir-186, hsa-mir-324, hsa-mir-103a-2, hsa-mir-1281, hsa-mir-7703, hsa-mir-6750, hsa-mir-6786, hsa-mir-6754, hsa-mir-6858
